GO term: Hsp70 protein binding
Species: Nakaseomyces glabratus CBS 138
Database: Gene Ontology annotations
Description: Binding to a Hsp70 protein, heat shock proteins around 70kDa in size.
Identifier: GO:0030544
Parent terms: is a heat shock protein binding; is a protein-folding chaperone binding
Aspect: molecular function
Evidence codes: IEA electronic annotation

Genes annotated directly: enables, IEA (5):
- CAGL0G00154g
- CAGL0F03729g
- YDJ1 (type I HSP40 co-chaperone YDJ1)
- CAGL0L12276g
- CAGL0J10296g
